Transcription factor: DBX1 (developing brain homeobox 1)
Species: Homo sapiens
Database: ChEA3, Enrichr query co-occurrence library
Content: the 300 genes that most often appear with the factor in gene lists submitted for enrichment analysis

Co-occurring genes (294):
SLC6A2, LHX5, PAX3, BARHL2, PAX6, PAX7, ZIC1, FOXB1, UNCX, NR2F2, PITX2, OTX2, GBX2, SALL1, LHX8, SOX1, FEZF2, LMX1A, LPAR1, PCDH8, IRX3, OTX1, EBF2, CACNA1A, TBX15,
OLIG3, ALX4, OLIG2, GSX1, LHX1, SP8, DMRTA2, ONECUT2, PAX2, LHX2, NEUROG1, EBF3, FEZF1, IRX1, ISL1, NR2E1, SALL3, FOXA2, NEUROG2, TFAP2A, MEIS1, FOXD3, SIX2, ASCL1, OSER1,
HHAT, SOX14, ZIC4, SIM1, LHX9, PRDM13, EMX2, GAD2, MSX2, TFAP2B, INSM1, POU3F3, LMX1B, PHOX2B, FOXG1, EN1, SFRP2, EBF1, SIX6, ESRRG, PTF1A, SOX2, RFX4, VAX1, ZBTB16,
PAX9, NRN1, PROX1, CELF4, MECOM, DLX1, LHFPL3, SOX9, CELSR1, GATA3, FOXC2, EOMES, IRX5, OTP, HOXD10, NAV2, SKOR1, WNT5A, RBFOX1, BMP7, EN2, ONECUT1, TBXT, TBX2, GATA4,
POU4F1, PLPPR3, DLX2, DLK1, CASZ1, POU3F2, MSX1, PDGFRA, POU4F2, DPP6, ALX1, ANK1, IRX4, SIX3, GSX2, TBX3, NTN1, PITX1, BARHL1, AJAP1, HS3ST3B1, IRX2, GFRA1, GLI2, DLX5,
EMX1, SORCS3, LBX1, AURKB, ZIC5, GFI1, NTF3, TLX3, SPON1, DMRT3, MEIS2, NFIA, PXDN, EVX1, PRMT8, ZIC2, TLX1, CACNA1E, BCL11A, PAX1, HOXA2, DMRT1, NEFM, PRKRA, MAFB,
FOXD1, GDNF, EFNA5, FGFR2, FOXA1, CYP26A1, NR4A2, CYP26B1, RGMA, TBX4, BCL11B, BARX1, SATB2, NELL1, FOXC1, FZD10, HOXA5, SFRP1, SIX1, TFAP2C, SIM2, WT1, SOX11, TCF7L2, SHANK2,
POU3F1, EPHB1, NR2F1, SOX21, HOXD11, KCNMA1, NR5A2, TSHZ3, HMX3, TBX18, FZD9, TENM4, ZFHX3, ONECUT3, EVX2, TINAGL1, NCOA3, SP9, MNX1, ZIC3, OSR2, IGF2, MAF, SOX6, KIRREL3,
CHD6, LHX3, HOXD9, DLX6, CADM1, HAND1, BDNF, HOXC13, WNT7B, ROBO3, ADCYAP1, NR5A1, TBX5, PAX5, FOXE1, TMEM132D, NPTX2, TOX3, CBLN1, SHOX2, TAL1, TMEM132C, GATA2, HMGA2, IGSF21,
CDX2, NXPH1, TWIST1, LEF1, GSC, HOXC4, LHX6, VSX2, KIF26B, PRDM16, NFIB, HOOK2, CXCL12, FST, CDH4, RELN, NTM, NTRK2, NGFR, PRRX1, OPCML, COL2A1, EPAS1, SP5, GAD1,
KLF4, FOXD2, SLIT2, ST8SIA2, HAND2, HNF1B, NMNAT2, NEUROD1, GREM1, MOCOS, HMX2, ABTB3, FGF8, CXCR4, SOX17, SHH, ISL2, TRPM2, PTPRN2, ERBB4, TBR1, TEAD1, GALNTL6, HOXA1, CDH11,
HOXB8, FLRT2, PTCH1, DCC, EPHA7, PCDH7, CRMP1, BHLHE40, TCF21, DLL1, CDK5R2, NPPC, PRDM12, BHLHE23, HOOK1, SLC18A3, POU4F3, HOXD8, ELAVL2
